Organism: Nakaseomyces glabratus CBS 138
Source: Gene Ontology annotations
Aspect: biological process
Evidence codes: IEA electronic annotation

Genes annotated directly (1):
- CAGL0C02783g: acts upstream of or within, IEA

Further genes annotated to more specific terms (136):
- CAGL0L00363g
- CAGL0J04356g
- CAGL0L07700g
- CAGL0K01815g
- CAGL0H02849g
- CAGL0K07766g
- CAGL0J10516g
- CAGL0L08844g
- CAGL0J07216g
- CAGL0M03267g
- CAGL0H01243g
- CAGL0E00473g
- CAGL0K08932g
- CAGL0K11506g
- CAGL0G06666g
- CAGL0L01397g
- CAGL0G08129g
- CAGL0D04862g
- CAGL0J08822g
- CAGL0K00605g
- LIG4
- CAGL0L11968g
- CAGL0F01155g
- CAGL0I05544g
- EST2 (telomerase reverse transcriptase)
- CAGL0D02244g
- CAGL0C00341g
- CAGL0L00407g
- CAGL0J10208g
- CAGL0D00814g
- CAGL0M11220g
- CBF3D
- CAGL0D04466g
- CAGL0H07535g
- YKU70 (ATP-dependent DNA helicase YKU70)
- RED1 (Red1p)
- CAGL0I00880g
- CAGL0H05071g
- CAGL0F00451g
- CAGL0G08470g
- CAGL0D06006g
- CAGL0D04268g
- CAGL0D02772g
- CAGL0K11836g
- CAGL0J11660g
- CAGL0M03575g
- CAGL0J03146g
- RPN10 (proteasome regulatory particle base subunit RPN10)
- CAGL0I02222g
- CAGL0K11528g
- CAGL0G07084g
- CAGL0L08250g
- CAGL0L02673g
- CAGL0G09801g
- CAGL0F06149g
- CAGL0A00913g
- CAGL0A03256g
- CAGL0F08327g
- CAGL0M10373g
- CAGL0L09471g
- CAGL0M03993g
- CAGL0H10230g
- CAGL0G07381g
- CAGL0I08371g
- CAGL0E05324g
- CAGL0M11550g
- CAGL0M05423g
- CAGL0K05731g
- CAGL0D01738g
- CAGL0J06512g
- TBF1 (Tbf1p)
- CAGL0I03432g
- CAGL0J04444g
- CAGL0L07348g
- CAGL0J05500g
- CAGL0J09768g
- CAGL0J03586g
- CAGL0H00759g
- KRE29 (Smc5-Smc6 complex subunit KRE29)
- CAGL0L11198g
- CAGL0M01958g
- CAGL0I07645g
- CAGL0K06875g
- CAGL0I04224g
- CAGL0L03454g
- CAGL0G04059g
- CAGL0D01716g
- CAGL0J08008g
- CAGL0F04939g
- RFA1 (replication factor A subunit protein RFA1)
- CAGL0J08250g
- CAGL0A03432g
- CAGL0J08030g
- DMC1 (recombinase DMC1)
- CAGL0L08068g
- CAGL0C00473g
- CAGL0G08063g
- CAGL0B03707g
- CAGL0K08602g
- CAGL0F02167g
- CAGL0G07175g
- CAGL0I03410g
- CAGL0L01309g
- RAD50 (MRX complex DNA-binding subunit)
- CAGL0K04983g
- CAGL0J06424g
- CAGL0D02596g
- CAGL0F04323g
- CAGL0H06589g
- CAGL0I03586g
- CAGL0D00902g
- Cgai3
- CAGL0E05588g
- CAGL0F02959g
- CAGL0M02035g
- TLC1
- CAGL0J00517g
- CAGL0L11176g
- CAGL0L12958g
- CAGL0L11726g
- CAGL0K02431g
- CAGL0H03355g
- YKU80 (ATP-dependent DNA helicase YKU80)
- MSH2 (mismatch repair ATPase MSH2)
- CAGL0F00979g
- CAGL0J01980g
- CAGL0L04290g
- CAGL0K06941g
- CAGL0D03080g
- CAGL0M04389g
- CAGL0L01749g
- CAGL0G02211g
- CAGL0I06809g
- TOP2 (DNA topoisomerase 2)
- CAGL0J09526g
- CAGL0L10692g

GO term: DNA metabolic process
Any cellular metabolic process involving deoxyribonucleic acid. This is one of the two main types of nucleic acid, consisting of a long, unbranched macromolecule formed from one, or more commonly, two, strands of linked deoxyribonucleotides.
Identifier: GO:0006259
Synonyms: cellular DNA metabolism; DNA metabolism
Parent terms: is a nucleic acid metabolic process
Child terms with annotated genes: telomere maintenance (11); DNA double-strand break processing (2); DNA strand displacement (1); DNA replication (63); DNA topological change (1); DNA replication initiation (15); DNA repair (77); DNA damage tolerance (6); DNA catabolic process (2); DNA recombination (38); DNA integration (1); DNA strand elongation (14); mitochondrial DNA metabolic process (2); DNA replication, Okazaki fragment processing (3); meiotic DNA double-strand break formation (2); DNA strand invasion (2); maintenance of DNA repeat elements (6); DNA-templated DNA replication maintenance of fidelity (17); DNA biosynthetic process (9)
